# KAT6A (lysine acetyltransferase 6A)

Organism: Homo sapiens
Source: TFLink, small- and large-scale evidence

Targets (3):
HOXA7 HOXA5 HOXA9
